Phenotype: Sudden episodic apnea
Species: Homo sapiens
Database: Human Phenotype Ontology gene annotations
Description: Recurrent bouts of sudden, severe apnea that may be life-threatening.
Identifier: HP:0002882
Parent terms: is a Apnea

Genes with this phenotype in their diseases (10):
- CDKL5 (cyclin dependent kinase like 5): Atypical Rett syndrome (ORPHA:3095, frequent)
- CHAT (choline O-acetyltransferase): congenital myasthenic syndrome 6 (OMIM:254210)
- CHRNE (cholinergic receptor nicotinic epsilon subunit): congenital myasthenic syndrome 4A (OMIM:605809)
- FARS2 (phenylalanyl-tRNA synthetase 2, mitochondrial): Autosomal recessive spastic paraplegia type 77 (ORPHA:466722, occasional)
- GABBR2 (gamma-aminobutyric acid type B receptor subunit 2): Atypical Rett syndrome (ORPHA:3095, frequent)
- MECP2 (methyl-CpG binding protein 2): Atypical Rett syndrome (ORPHA:3095, frequent)
- NTNG1 (netrin G1): Atypical Rett syndrome (ORPHA:3095, frequent)
- SLC25A20 (solute carrier family 25 member 20): Carnitine-acylcarnitine translocase deficiency (ORPHA:159, occasional)
- SLC39A8 (solute carrier family 39 member 8): SLC39A8-CDG (ORPHA:468699, occasional)
- SMC1A (structural maintenance of chromosomes 1A): Atypical Rett syndrome (ORPHA:3095, frequent)
